Organism: Aspergillus nidulans FGSC A4
Source: Gene Ontology annotations
Aspect: cellular component
Evidence codes: IBA biological aspect of ancestor; IEA electronic annotation

Genes annotated directly: part of, IBA; IEA (9):
AN1270, AN3055, AN4259, AN5954, AN7540, hcr1, nip1, prt1, tif35

Genes annotated directly: part of, IEA (4):
ANIA_10182, int6, tif32, tif34

GO term: eukaryotic translation initiation factor 3 complex
A complex of several polypeptides that plays at least two important roles in protein synthesis: First, eIF3 binds to the 40S ribosome and facilitates loading of the Met-tRNA/eIF2.GTP ternary complex to form the 43S preinitiation complex. Subsequently, eIF3 apparently assists eIF4 in recruiting mRNAs to the 43S complex. The eIF3 complex contains five conserved core subunits, and may contain several additional proteins; the non-core subunits are thought to mediate association of the complex with specific sets of mRNAs.
Identifier: GO:0005852
Synonyms: eIF-3; eIF3
Parent terms: is a protein-containing complex; part of cytoplasm
Child terms with annotated genes: eukaryotic translation initiation factor 3 complex, eIF3e (7); eukaryotic translation initiation factor 3 complex, eIF3m (7)
